Disease: Seckel syndrome 6
Species: Homo sapiens
Database: Alliance of Genome Resources disease annotations
Description: A Seckel syndrome that has material basis in homozygous mutation in the CEP63 gene on chromosome 3q22.
Identifier: DOID:0070006
Synonyms: CEP63-RELATED CONDITION; SCKL6
Parent terms: is a Seckel syndrome
Evidence codes: IAGP association of genotype and phenotype

Associated genes (1):
- CEP63 (centrosomal protein 63): implicated, IAGP
